# Peptic ulcer, site unspecified

Organism: Homo sapiens
Source: Enrichr library PheWeb 2019
Set type: genes mapped to variants associated with a trait
Resource: http://pheweb.sph.umich.edu/

Genes (21):
- FGD5 (FYVE, RhoGEF and PH domain containing 5)
- ISL1 (ISL LIM homeobox 1)
- FGFBP3 (fibroblast growth factor binding protein 3)
- CD5L (CD5 molecule like)
- CRYL1 (crystallin lambda 1)
- MT1F (metallothionein 1F)
- RORB (RAR related orphan receptor B)
- TNFSF10 (TNF superfamily member 10)
- GRIA3 (glutamate ionotropic receptor AMPA type subunit 3)
- DELEC1 (deleted in esophageal cancer 1)
- ELFN2 (extracellular leucine rich repeat and fibronectin type III domain containing 2)
- ADAMTS17 (ADAM metallopeptidase with thrombospondin type 1 motif 17)
- C1QL1 (complement C1q like 1)
- GJA1 (gap junction protein alpha 1)
- SLC9A9 (solute carrier family 9 member A9)
- GLUD2 (glutamate dehydrogenase 2)
- LINC03040 (long independently transcribed non-coding RNA 3040)
- NR2C2 (nuclear receptor subfamily 2 group C member 2)
- PAG1 (phosphoprotein membrane anchor with glycosphingolipid microdomains 1)
- ATXN2 (ataxin 2)
- CTD-2203A3.1
